# retinal inner nuclear layer

Organism: Danio rerio
Source: ZFIN single-gene phenotypes, by affected structure or process
Aspect: zebrafish anatomy

Retinal layer that contains the interneurons, the horizontal, bipolar and amacrine cells.

Genes whose perturbation gives this phenotype (73):
- agrn (agrin): (decreased amount) AB + MO2-agrn ZDB-PUB-110214-29
- aipl2: (increased amount) aipl2<s341/s341>; oki061Tg ZDB-PUB-200131-6; (absent) aipl2<s341/s341>; oki061Tg ZDB-PUB-200131-6; (decreased amount) aipl2<s341/s341>; oki061Tg ZDB-PUB-200131-6; 2 more
- alcama (activated leukocyte cell adhesion molecule a): (neuron decreased amount) WT + MO1-alcama + MO1-tp53 ZDB-PUB-090106-20
- ankrd33aa (ankyrin repeat domain 33Aa): (degenerate) AB + MO1-ankrd33aa ZDB-PUB-200115-9
- arc: (decreased size) arc<a3> (AB) ZDB-PUB-970812-14
- atoh7 (atonal bHLH transcription factor 7): (amacrine cell increased amount) atoh7<th241/th241> ZDB-PUB-241121-9; (Muller cell increased amount) atoh7<th241/th241> ZDB-PUB-241121-9; (retinal bipolar neuron increased amount) atoh7<th241/th241> ZDB-PUB-241121-9
- banp (BTG3 associated nuclear protein): (decreased amount) banp<rw337/rw337> ZDB-PUB-220810-2
- cdc42 (cell division cycle 42): (apoptotic) WT + MO1-cdc42 ZDB-PUB-150530-2
- cdh11 (cadherin 11, type 2, OB-cadherin (osteoblast)): (has fewer parts of type amacrine cell) WT + MO3-cdh11 ZDB-PUB-120117-23; (has fewer parts of type amacrine cell) WT + MO1-cdh11 ZDB-PUB-120117-23; (has fewer parts of type amacrine cell) WT + MO2-cdh11 ZDB-PUB-120117-23
- cdh6 (cadherin 6): (morphology) WT + MO3-cdh6 ZDB-PUB-080602-8; (morphology) WT + MO1-cdh6 ZDB-PUB-080602-8
- cdk5 (cyclin dependent kinase 5): (morphology) AB + MO1-cdk5 ZDB-PUB-080902-21
- cep290 (centrosomal protein 290): (cell population proliferation increased process quality) cep290<fh297/fh297> ZDB-PUB-220608-11; (cell population proliferation increased occurrence) cep290<fh297/fh297> ZDB-PUB-190411-9
- cerkl (CERK like autophagy regulator): (apoptotic process increased occurrence) cerkl<hzu3/hzu3> ZDB-PUB-170412-3
- cfdp1 (chromatin remodeling protein CFDP1): (decreased amount) cfdp1<nub36/nub36> ZDB-PUB-210515-13; (decreased distribution) cfdp1<nub36/nub36> ZDB-PUB-210515-13
- chd7 (chromodomain helicase DNA binding protein 7): (decreased amount) chd7<sa19732/+> ZDB-PUB-221108-16; (decreased amount) chd7<hsi3/+> ZDB-PUB-221108-16
- cpt1aa (carnitine palmitoyltransferase 1Aa (liver)): (increased accumulation retinal inner nuclear layer lipid droplet) AB + MO1-cpt1aa ZDB-PUB-230505-43; (intermediate filament decreased amount) AB + MO1-cpt1aa ZDB-PUB-230505-43
- crb2a (crumbs cell polarity complex component 2a): (distributed) AB + MO3-crb2a + MO4-crb2a ZDB-PUB-080825-4
- egr1 (early growth response 1): (poorly differentiated) AB + MO6-egr1 ZDB-PUB-130222-28; (physical object quality) AB + MO6-egr1 ZDB-PUB-130222-28; (has fewer parts of type retinal inner nuclear layer horizontal cell) AB + MO6-egr1 ZDB-PUB-130222-28
- epb41l5 (erythrocyte membrane protein band 4.1 like 5): (distributed) epb41l5<b781/b781> ZDB-PUB-080825-4
- exoc5 (exocyst complex component 5): (apoptotic) WT + MO1-exoc5 ZDB-PUB-150530-2
- eys (EGF-like photoreceptor maintenance factor): (decreased thickness) eys<rmc101/rmc101> (TL) ZDB-PUB-210911-6; (decreased thickness) eys<rmc9/rmc9> (TL) ZDB-PUB-210911-6; (decreased thickness) eys<rmc101/rmc101> (TL) ZDB-PUB-180728-4
- fzd8a (frizzled class receptor 8a): (increased width) fzd8a<sdu7/sdu7> ZDB-PUB-180609-9
- gdf6a (growth differentiation factor 6a): (spatial pattern) gdf6a<u900/u900>; rw021Tg ZDB-PUB-160220-6; (increased distribution) gdf6a<u900/u900>; rw021Tg ZDB-PUB-160220-6; (cell decreased amount) gdf6a<m233/m233> (AB) ZDB-PUB-101115-22
- gle1 (GLE1 RNA export mediator): (cell death increased occurrence) gle1<hi4161aTg/hi4161aTg> (TL) ZDB-PUB-160228-2
- gnl2 (G protein nucleolar 2): (immature) gnl2<bw41c/bw41c> ZDB-PUB-110524-17
- gnl3 (G protein nucleolar 3): (immature) gnl3<hu3259/hu3259> ZDB-PUB-110524-17
- grna (granulin a): (increased thickness) grna<zf3533/zf3533> (TU) ZDB-PUB-210123-22
- hes4 (hes family bHLH transcription factor 4): (apoptotic process increased occurrence) her9<uky2/uky2> ZDB-PUB-200711-8
- hmx1 (H6 family homeobox 1): (cell population proliferation increased occurrence) WT + MO1-hmx1 ZDB-PUB-121019-32
- id2a (inhibitor of DNA binding 2a): (cell undifferentiated) WT + MO1-id2a ZDB-PUB-101018-26; (unstructured) WT + MO1-id2a ZDB-PUB-101018-26
- il7r (interleukin 7 receptor): (decreased thickness) il7r<nku2/nku2> ZDB-PUB-180223-24
- irx1a (iroquois homeobox 1a): (hypoplastic) sb28Tg + MO4-irx1a ZDB-PUB-101108-27; (malformed) WT + MO3-irx1a ZDB-PUB-060210-6; (neuron decreased amount) WT + MO2-irx1a ZDB-PUB-060210-6; 3 more
- irx2a (iroquois homeobox 2a): (hypoplastic) WT + MO2-irx2a ZDB-PUB-101108-27
- irx7 (iroquois homeobox 7): (decreased thickness) AB + MO3-irx7 ZDB-PUB-120430-19; (morphology) AB + MO3-irx7 ZDB-PUB-120430-19; (lacks all parts of type Muller cell) AB + MO3-irx7 ZDB-PUB-120430-19; 1 more
- krt: (neuron displaced to retinal photoreceptor layer) krt<m699/m699> (AB) ZDB-PUB-970210-22
- llgl2 (LLGL scribble cell polarity complex component 2): (morphology) llgl2<to6/to6> + MO1-llgl2 ZDB-PUB-190425-8; (cell mislocalised) llgl2<to6/to6> + MO1-llgl2 ZDB-PUB-190425-8
- lrp2a (low density lipoprotein receptor-related protein 2a): (hypotrophic) lrp2a<mw1/mw1> ZDB-PUB-110503-7
- mre: (cell death increased occurrence) mre<a6> (AB) ZDB-PUB-970812-14
- mti: (degenerate) mti<s113/s113> ZDB-PUB-051207-7
- neurod1 (neuronal differentiation 1): (increased amount) AB + CRISPR1-neurod1 ZDB-PUB-151119-1; (increased amount) AB + MO1-neurod1 ZDB-PUB-151119-1
- nrf1 (nuclear respiratory factor 1): (morphology) nrf1<hi399Tg> ZDB-PUB-990105-7
- nrl (neural retina leucine zipper): (apoptotic process increased process quality) nrl<hzu16/hzu16> ZDB-PUB-220305-14
- olfm1a (olfactomedin 1a): (cell degenerate) WT + MO1-olfm1a ZDB-PUB-080801-19; (morphology) WT + MO1-olfm1a ZDB-PUB-080801-19; (nucleus apoptotic) WT + MO1-olfm1a ZDB-PUB-080801-19
- pde6c (phosphodiesterase 6C, cGMP-specific, cone, alpha prime): (cell decreased amount) pde6c<rw76a/rw76a> ZDB-PUB-081001-18
- pdhb (pyruvate dehydrogenase E1 subunit beta): (perforate) pdhb<tp89/tp89> ZDB-PUB-100910-48
- pdx1 (pancreatic and duodenal homeobox 1): (nucleus increased amount) pdx1<sa280/sa280>; y1Tg/+ ZDB-PUB-200229-10; (increased distribution) pdx1<sa280/sa280>; nl1Tg ZDB-PUB-211129-65
- per1b (period circadian clock 1b): (has fewer parts of type dopaminergic neuron) per1b<sus001Tg/sus001Tg> (AB) ZDB-PUB-171122-2; (dopaminergic neuron decreased distribution) per1b<sus001Tg/sus001Tg> (AB) ZDB-PUB-171122-2
- pitx2 (paired-like homeodomain 2): (disorganized) WT + MO6-pitx2 ZDB-PUB-111130-16
- pitx3 (paired-like homeodomain 3): (has fewer parts of type amacrine cell) WT + MO1-pitx3 + MO4-tp53 ZDB-PUB-071210-17; (lacks all parts of type amacrine cell) WT + MO1-pitx3 ZDB-PUB-071210-17; (has fewer parts of type amacrine cell) WT + MO1-pitx3 ZDB-PUB-071210-17
- poc1b (POC1 centriolar protein B): (cell death increased occurrence) AB/TU + MO2-poc1b ZDB-PUB-140722-9; (cell death increased occurrence) AB/TU + MO1-poc1b ZDB-PUB-140722-9
- pomt1 (protein-O-mannosyltransferase 1): (nucleus disorganized) pomt1<sa14667/sa14667> (AB) ZDB-PUB-240126-13
- prpf31 (PRP31 pre-mRNA processing factor 31 homolog (yeast)): (decreased amount) prpf31<hzu12/hzu12> ZDB-PUB-210123-13
- psmd2 (proteasome 26S subunit ubiquitin receptor, non-ATPase 2): (absent) psmd2<tju3/tju3> (TU) ZDB-PUB-190110-6
- ptch1 (patched 1): (cell increased amount) ptch1<tj222/tj222> (AB) ZDB-PUB-091023-59
- ptf1a (pancreas associated transcription factor 1a): (absent) WT + MO1-ptf1a + MO4-ptf1a ZDB-PUB-210519-6
- pycr1a (pyrroline-5-carboxylate reductase 1a): (has fewer parts of type interneuron) pycr1a<cy51/cy51> (AB) ZDB-PUB-190517-1
- ran (RAN, member RAS oncogene family): (absent) ran<tju4/tju4> (TU) ZDB-PUB-190110-6
- rb1 (retinoblastoma 1): (increased distribution) rb1<is54/is54> ZDB-PUB-180622-18; (mislocalised) rb1<is54/is54> ZDB-PUB-180622-18
- rde: (cell death increased occurrence) rde<a5> (AB) ZDB-PUB-970812-14
- rp2 (RP2 activator of ARL3 GTPase): (absent) AB + MO4-rp2 ZDB-PUB-110207-17
- sacs (sacsin molecular chaperone): (apoptotic process increased occurrence) sacs<irc1/irc1> ZDB-PUB-250109-210; (decreased thickness) sacs<irc1/irc1> ZDB-PUB-250109-210
- sec13 (SEC13 homolog, nuclear pore and COPII coat complex component): (endoplasmic reticulum morphology) sec13<sq198/sq198> ZDB-PUB-140513-356; (nuclear pore malformed) sec13<sq198/sq198> ZDB-PUB-140513-356
- six7 (SIX homeobox 7): (apoptotic process increased occurrence) WT + MO1-six7 ZDB-PUB-160409-2
- srsf5a (serine and arginine rich splicing factor 5a): (disorganized) WT + MO1-srsf5a ZDB-PUB-170922-3
- stil (STIL centriolar assembly protein): (cell swollen) stil<da15/+> ZDB-PUB-000309-36; (hollow) stil<da15/+> ZDB-PUB-000309-36
- stra6l (STRA6-like): (disorganized) stra6l<muz97/muz97> ZDB-PUB-171128-15; (incomplete structure) stra6l<muz97/muz97> ZDB-PUB-171128-15
- tenm3 (teneurin transmembrane protein 3): (absent) tenm3<kg69/kg69> (EKW) ZDB-PUB-160706-11
- terf2 (telomeric repeat binding factor 2): (structure) terfa<hi3678Tg/+> ZDB-PUB-080826-21
- thrb (thyroid hormone receptor beta): (mislocalised) thrb<stl627/stl627>; q22Tg ZDB-PUB-200617-12
- ube3d (ubiquitin protein ligase E3D): (decreased thickness) TU + MO1-ube3d ZDB-PUB-200403-152; (decreased thickness) TU + MO2-ube3d ZDB-PUB-200403-152
- wde: (cell death increased occurrence) wde<a7> (AB) ZDB-PUB-970812-14
- wrap73 (WD repeat containing, antisense to TP73): (cell decreased amount) WT + MO1-wrap73 ZDB-PUB-210312-6
- znf513a (zinc finger protein 513a): (decreased thickness) WT + MO1-znf513a ZDB-PUB-100830-5

Further genes annotated to more specific terms (93):
- apcdd1l (APC down-regulated 1 like)
- apobec2a (apolipoprotein B mRNA editing enzyme catalytic subunit 2a)
- apobec2b (apolipoprotein B mRNA editing enzyme catalytic subunit 2b)
- ascl1a (achaete-scute family bHLH transcription factor 1a)
- cacnb2a (calcium voltage-gated channel auxiliary subunit beta 2a)
- cadm1a (cell adhesion molecule 1a)
- cadm1b (cell adhesion molecule 1b)
- cadm2b (cell adhesion molecule 2b)
- cadm4 (cell adhesion molecule 4)
- ccdc141 (coiled-coil domain containing 141)
- cct5 (chaperonin containing TCP1, subunit 5 (epsilon))
- cdhr1a (cadherin related family member 1a)
- cdk1 (cyclin dependent kinase 1)
- celsr3 (cadherin, EGF LAG seven-pass G-type receptor 3)
- ctbp2a (C-terminal binding protein 2a)
- cux2b (cut like homeobox 2b)
- cyfip2 (cytoplasmic FMR1 interacting protein 2)
- dcaf8 (DDB1 and CUL4 associated factor 8)
- dctn1a (dynactin subunit 1a)
- dctn2 (dynactin subunit 2)
- dla (deltaA)
- dld (deltaD)
- dre-mir-216a (microRNA 216a-1)
- dscaml1 (DS cell adhesion molecule like 1)
- ehmt2 (euchromatic histone lysine methyltransferase 2)
- f8 (coagulation factor VIII, procoagulant component)
- fat1b (FAT atypical cadherin 1b)
- get1 (guided entry of tail-anchored proteins factor 1)
- gja9a (gap junction protein alpha 9a)
- gjb1b (gap junction protein beta 1b)
- gpr179 (G protein-coupled receptor 179)
- hepacama (hepatic and glial cell adhesion molecule a)
- icn2 (ictacalcin 2)
- insm1a (INSM transcriptional repressor 1a)
- itga5 (integrin subunit alpha 5)
- itga6b (integrin subunit alpha 6b)
- itgb1a (integrin subunit beta 1a)
- jag2b (jagged canonical Notch ligand 2b)
- kcnj13 (potassium inwardly rectifying channel subfamily J member 13)
- kirrel1a (kirre like nephrin family adhesion molecule 1a)
- lamb2 (laminin subunit beta 2)
- lamb4 (laminin subunit beta 4)
- lbhl (LBH regulator of WNT signaling pathway, like)
- map1ab (microtubule-associated protein 1Ab)
- mif (macrophage migration inhibitory factor)
- mmp14a (matrix metallopeptidase 14a (membrane-inserted))
- mmp2 (matrix metallopeptidase 2)
- mmp28 (matrix metallopeptidase 28)
- myo6b (myosin VIb)
- napbb (N-ethylmaleimide-sensitive factor attachment protein, beta b)
- nav1b (neuron navigator 1b)
- nfat5b (nuclear factor of activated T cells 5b)
- notch1b (notch receptor 1b)
- notch3 (notch receptor 3)
- nphp1 (nephronophthisis 1)
- nphs1 (NPHS1 adhesion molecule, nephrin)
- opn1sw1 (opsin 1 (cone pigments), short-wave-sensitive 1)
- otpb (orthopedia homeobox b)
- pals2b (protein associated with LIN7 2, MAGUK p55 family member b)
- panx1a (pannexin 1a)
- pappaa (pregnancy-associated plasma protein A, pappalysin 1a)
- park7 (parkinson protein 7)
- pax2a (paired box 2a)
- prkci (protein kinase C, iota)
- prmt6 (protein arginine methyltransferase 6)
- pum3 (pumilio RNA-binding family member 3)
- rab11fip4a (RAB11 family interacting protein 4 (class II) a)
- ranbp9 (RAN binding protein 9)
- rbpja (recombination signal binding protein for immunoglobulin kappa J region a)
- rlbp1a (retinaldehyde binding protein 1a)
- rlbp1b (retinaldehyde binding protein 1b)
- seraf (Schwann cell-specific EGF-like repeat autocrine factor)
- slc1a2b (solute carrier family 1 member 2b)
- slitrk2 (SLIT and NTRK-like family, member 2)
- snx19a (sorting nexin 19a)
- snx5 (sorting nexin 5)
- sox10 (SRY-box transcription factor 10)
- sptbn5 (spectrin, beta, non-erythrocytic 5)
- stat3 (signal transducer and activator of transcription 3 (acute-phase response factor))
- syne2a (spectrin repeat containing, nuclear envelope 2a)
- sypb (synaptophysin b)
- tbx2b (T-box transcription factor 2b)
- tgif1 (TGFB-induced factor homeobox 1)
- timp2b (TIMP metallopeptidase inhibitor 2b)
- top2b (DNA topoisomerase II beta)
- vit (vitrin)
- vps11 (VPS11 core subunit of CORVET and HOPS complexes)
- vps16 (VPS16 core subunit of CORVET and HOPS complexes)
- vstm2lb (V-set and transmembrane domain containing 2 like b)
- vsx2 (visual system homeobox 2)
- wt1b (WT1 transcription factor b)
- xirp1 (xin actin binding repeat containing 1)
- znf644a (zinc finger protein 644a)

Identifier: ZFA:0000119
Synonyms: inner nuclear layer; intermediate cell layer
Parent terms: is a anatomical entity; is a portion of tissue; part of retinal neural layer
Child terms with annotated genes: bipolar neuron (25); amacrine cell (26); Muller cell (81); horizontal cell (12)
